# AIZL

Organism: Caenorhabditis elegans
Source: Alliance of Genome Resources curated wild-type expression

Amphid interneuron

Genes expressed here (47):
- ceh-43 (Homeobox domain-containing protein;Homeobox protein ceh-43): (L4 larva Ce, in situ reporter) PMID:32814896
- pkc-1 (Protein kinase C;Protein kinase C-like 1B): (Nematoda Life Stage, in situ reporter) PMID:15920475
- eat-4 (Major facilitator superfamily (MFS) profile domain-containing protein;putative vesicular glutamate transporter eat-4): (Nematoda Life Stage, in situ reporter) PMID:21304490; (Nematoda Life Stage, in situ reporter) PMID:24243022; 1 more
- lin-11 (Protein lin-11): (Nematoda Life Stage, expression assay) PMID:11493519; (L4 larva Ce, in situ reporter) PMID:28215941; 3 more
- ceh-48 (One cut domain family member): (L4 larva Ce, in situ reporter) PMID:32814896
- ceh-58 (Homeobox domain-containing protein): (L4 larva Ce, expression assay) PMID:32814896
- tax-6 (Serine/threonine-protein phosphatase 2B catalytic subunit): (Nematoda Life Stage, in situ reporter) PMID:11879652
- kal-1 (WAP-type 'four-disulfide core): (Nematoda Life Stage, in situ reporter) PMID:11493519; (Nematoda Life Stage, in situ reporter) PMID:11983919
- npr-2 (G-protein coupled receptors family 1 profile domain-containing protein): (Nematoda Life Stage, in situ reporter) PMID:25527285
- mod-1 (Serotonin-gated chloride channel mod-1): (Nematoda Life Stage, in situ reporter) PMID:22491324; (Nematoda Life Stage, in situ reporter) PMID:19193891
- ntc-1 (Nematocin): (Nematoda Life Stage, in situ reporter) PMID:23112335
- ceh-100 (Homeobox domain-containing protein): (L4 larva Ce, expression assay) PMID:32814896
- coel-1 (Tubulin-specific chaperone cofactor E-like protein): (Nematoda Life Stage, in situ reporter) PMID:24098140
- ceh-44 (Homeobox protein cut-like ceh-44): (L4 larva Ce, expression assay) PMID:32814896
- ceh-30 (Homeobox protein ceh-30): (L4 larva Ce, in situ reporter) PMID:32814896
- kin-29 (Serine/threonine-protein kinase kin-29): (Nematoda Life Stage, in situ reporter) PMID:11832225
- ceh-21 (Homeobox protein ceh-21): (L4 larva Ce, in situ reporter) PMID:32814896
- ceh-41 (Homeobox domain-containing protein): (L4 larva Ce, in situ reporter) PMID:32814896
- lgc-37 (Ligand-Gated ion Channel): (Nematoda Life Stage, in situ reporter) PMID:27740909
- zfh-2 (Zinc Finger and Homeobox;Zinc finger homeobox protein 4;Zinc finger protein): (L4 larva Ce, expression assay) PMID:32814896
- ceh-82 (Homeobox domain-containing protein): (L4 larva Ce, in situ reporter) PMID:32814896
- ceh-39 (Homeobox protein ceh-39): (L4 larva Ce, in situ reporter) PMID:32814896
- ceh-20 (Homeobox protein ceh-20): (L4 larva Ce, expression assay) PMID:32814896
- cam-1 (Tyrosine-protein kinase receptor cam-1): (Nematoda Life Stage, in situ reporter) PMID:10556063
- gtr-1 (G_PROTEIN_RECEP_F1_2 domain-containing protein): (Nematoda Life Stage, in situ reporter) PMID:23554491
- lin-41 (Protein lin-41): (Nematoda Life Stage, expression assay) PMID:35622497
- ser-2 (G-protein coupled receptors family 1 profile domain-containing protein;Tyramine receptor Ser-2): (Nematoda Life Stage, in situ reporter) PMID:14568548; (Nematoda Life Stage, in situ reporter) PMID:15569254
- gab-1 (Gamma-aminobutyric acid receptor subunit beta): (Nematoda Life Stage, in situ reporter) PMID:27740909
- cnb-1 (EF-hand domain-containing protein;Protein phosphatase 2B regulatory subunit cnb-1): (Nematoda Life Stage, in situ reporter) PMID:11879652
- ceh-38 (Homeobox protein ceh-38;One cut domain family member): (L4 larva Ce, in situ reporter) PMID:32814896
- odr-2 (Homolog of Odr-2 (Two);Protein quiver;Protein sleepless): (Nematoda Life Stage, in situ reporter) PMID:33378642; (Nematoda Life Stage, in situ reporter) PMID:11139503
- lgc-38 (Gamma-aminobutyric acid receptor subunit beta): (Nematoda Life Stage, in situ reporter) PMID:27740909
- flp-22 (SPSAKWMRF-amide 3): (Nematoda Life Stage, in situ reporter) PMID:15236235
- zag-1 (Zinc finger E-box-binding homeobox protein zag-1): (L4 larva Ce, in situ reporter) PMID:32814896; (Nematoda Life Stage, in situ reporter) PMID:30291162
- exc-7 (RRM domain-containing protein): (newly molted young adult hermaphrodite Ce, expression assay) PMID:32550450
- gpa-3 (Guanine nucleotide-binding protein alpha-3 subunit): (Nematoda Life Stage, in situ reporter) PMID:9055081; (Nematoda Life Stage, in situ reporter) PMID:33378642
- ceh-74 (Homeobox domain-containing protein): (L4 larva Ce, in situ reporter) PMID:32814896
- unc-86 (Transcription factor unc-86): (Nematoda Life Stage, immunohistochemistry) PMID:2257628; (L4 larva Ce, expression assay) PMID:32814896; 1 more
- ceh-88 (Homeobox domain-containing protein): (L4 larva Ce, in situ reporter) PMID:32814896
- nmur-1 (G-protein coupled receptors family 1 profile domain-containing protein): (Nematoda Life Stage, in situ reporter) PMID:32350283
- glr-4 (GLutamate Receptor family (AMPA)): (Nematoda Life Stage, in situ reporter) PMID:33378642
- flp-12 (FMRF-Like Peptide): (Nematoda Life Stage, in situ reporter) PMID:33378642
- unc-62 (Homeobox protein unc-62): (L4 larva Ce, in situ reporter) PMID:32814896
- ceh-16 (Homeobox protein engrailed-like ceh-16): (L4 larva Ce, in situ reporter) PMID:32814896
- inx-19 (Innexin-19): (Nematoda Life Stage, in situ reporter) PMID:17512411; (Nematoda Life Stage, in situ reporter) PMID:23093425
- cog-1 (Homeobox domain-containing protein): (L4 larva Ce, in situ reporter) PMID:32814896
- acc-2 (Acetylcholine-gated chloride channel subunit acc-2): (Nematoda Life Stage, in situ reporter) PMID:33378642; (Nematoda Life Stage, in situ reporter) PMID:26705699

Identifier: WBbt:0003959
Parent terms: is a lateral ganglion left neuron; is a AIZ; is a head neuron; is a embryonic cell
